cellular response to ozone
Arabidopsis thaliana, Gene Ontology annotations

Any process that results in a change in state or activity of a cell (in terms of movement, secretion, enzyme production, gene expression, etc.) as a result of a ozone stimulus.

Identifier: GO:0071457
Parent terms: is a response to ozone; is a cellular response to reactive oxygen species
Aspect: biological process
Evidence codes: IEA electronic annotation; IEP expression pattern

Genes annotated directly (3):
- CSD1 (copper/zinc superoxide dismutase 1): involved in, IEP PMID:9765550; IEA
- CSD2 (copper/zinc superoxide dismutase 2): involved in, IEP PMID:9765550
- CSD3 (copper/zinc superoxide dismutase 3): involved in, IEP PMID:9765550; IEA
